# ectopic pancreatic acinar cells

Organism: Mus musculus
Source: Mouse Genome Informatics, Mammalian Phenotype annotations of single-gene genotypes

abnormal position of one or more of the secretory cells of the exocrine pancreas that produce fluid containing digestive enzymes

Genes whose perturbation gives this phenotype (1):
- Cys1 (cystin 1): Cys1<cpk>/Cys1<cpk> PMID:4032601

Identifier: MP:0009157
Parent terms: is a abnormal pancreatic acinar cell morphology
